Gene list: PMC4649622 F4
Species: Homo sapiens
Database: Enrichr library PFOCR Pathways 2023
Study: PMC4649622
Set type: genes read from a pathway figure of a published paper
Resource: https://pfocr.wikipathways.org/

Genes (15):
- PSMB8 (proteasome 20S subunit beta 8)
- STAT1 (signal transducer and activator of transcription 1)
- SOCS1 (suppressor of cytokine signaling 1)
- IFI35 (interferon induced protein 35)
- MX1 (MX dynamin like GTPase 1)
- TYK2 (tyrosine kinase 2)
- JAK2 (Janus kinase 2)
- IRF1 (interferon regulatory factor 1)
- IRF9 (interferon regulatory factor 9)
- BAX (BCL2 associated X, apoptosis regulator)
- JAK1 (Janus kinase 1)
- STAT2 (signal transducer and activator of transcription 2)
- PIAS1 (protein inhibitor of activated STAT 1)
- BCL2 (BCL2 apoptosis regulator)
- RARA (retinoic acid receptor alpha)
